ADM
Homo sapiens, miEAA, miRTarBase mature

microRNAs (77):
hsa-miR-1238-3p, hsa-miR-125b-5p, hsa-miR-126-3p, hsa-miR-127-5p, hsa-miR-1297, hsa-miR-2277-3p, hsa-miR-2467-5p, hsa-miR-26a-5p, hsa-miR-26b-5p, hsa-miR-29b-2-5p, hsa-miR-302f, hsa-miR-3120-3p, hsa-miR-3121-3p, hsa-miR-3140-3p, hsa-miR-3174, hsa-miR-3188, hsa-miR-329-5p, hsa-miR-338-5p, hsa-miR-342-5p, hsa-miR-3613-3p, hsa-miR-3616-5p, hsa-miR-365a-3p, hsa-miR-365b-3p, hsa-miR-3662, hsa-miR-374c-5p,
hsa-miR-379-3p, hsa-miR-380-3p, hsa-miR-382-5p, hsa-miR-3924, hsa-miR-3975, hsa-miR-3978, hsa-miR-411-3p, hsa-miR-4316, hsa-miR-4456, hsa-miR-4462, hsa-miR-4464, hsa-miR-4465, hsa-miR-4495, hsa-miR-4651, hsa-miR-4664-5p, hsa-miR-4666a-3p, hsa-miR-4670-3p, hsa-miR-4748, hsa-miR-485-5p, hsa-miR-500b-3p, hsa-miR-5087, hsa-miR-520d-5p, hsa-miR-524-5p, hsa-miR-541-3p, hsa-miR-544a,
hsa-miR-548c-3p, hsa-miR-5697, hsa-miR-573, hsa-miR-608, hsa-miR-633, hsa-miR-6509-5p, hsa-miR-654-5p, hsa-miR-655-3p, hsa-miR-660-5p, hsa-miR-670-3p, hsa-miR-6737-5p, hsa-miR-6742-5p, hsa-miR-6747-5p, hsa-miR-6769a-5p, hsa-miR-6769b-5p, hsa-miR-6780a-3p, hsa-miR-6812-5p, hsa-miR-6819-5p, hsa-miR-6881-3p, hsa-miR-6884-5p, hsa-miR-6886-3p, hsa-miR-7111-3p, hsa-miR-7850-5p, hsa-miR-877-3p, hsa-miR-921,
hsa-miR-92a-2-5p, hsa-miR-938
